# PMC10042888-41467 2023 37211 MOESM6 ESM.xlsx-10 Epi Up DEG DAP DAM-Gene

Organism: Homo sapiens
Source: Enrichr library Rummagene signatures
Set type: gene sets mined from supplementary tables of open-access papers
Resource: https://rummagene.com/

Labelled up (385):
ABI3BP, ABL1, ACACB, ACIN1, ACO1, ACSL1, ACTR10, ACVR2A, ACYP1, ADCY5, ADCY9, ALDH1L1, ALDH3A2, ALDH6A1, ALDH7A1, ANKRD37, ANKS6, AP1S3, AP3M2, APTX, ARHGAP24, ARHGAP26, ARHGAP32, ARHGEF28, ARHGEF37,
ASAH1, ATG2B, ATP6V1B2, AUTS2, BCL2, CAMSAP1, CARMIL1, CARNMT1, CASP6, CBR4, CC2D2A, CCDC171, CCL28, CCND3, CCNG1, CCNG2, CD74, CD81, CDADC1, CDC14B, CDC14C, CDHR2, CDK5RAP2, CDKL1, CDKL2,
CDS1, CENPC, CEP152, CES2, CFAP97, CFLAR, CGGBP1, CHD8, CIT, CLCN3, CLDND1, CLSTN1, CLTA, CNDP2, CNKSR3, CNTLN, COL23A1, COL4A4, CRY2, CXCL14, CYP2J2, DAAM1, DAD1, DCAF5, DDHD2,
DDX17, DIAPH1, DICER1, DIP2C, DIRAS2, DMGDH, DMXL2, DOC2A, DPP4, DPYSL2, DRG1, DSG2, DZIP1L, EEF2K, EEIG2, EFCAB11, EGLN3, EIF5, EIPR1, EMX1, ENPEP, ENTPD5, EPB41L3, EPB41L4A, EPHX2,
ERCC4, ERGIC1, ERI1, ERP44, ESPN, EVA1C, FAF2, FAM13A, FAM177A1, FAM219A, FBXO16, FBXO25, FBXO3, FBXO33, FBXO34, FBXO9, FBXW7, FDFT1, FERMT2, FGFR2, FHIP1A, FKBP3, FNIP2, FOXP2, FRMD3,
GAL3ST1, GALM, GALNT14, GAREM1, GARNL3, GATB, GATM, GBA2, GCLM, GLIS3, GNAQ, GNE, GPAT3, GPHN, GPX3, GRAMD2B, GRB7, GSR, GTF2A1, GTF2E2, GUCY1B1, HAAO, HAUS6, HAVCR1, HDHD3,
HDHD5, HINT1, HIRA, HLF, HMOX1, HNRNPC, HNRNPCL1, HNRNPCL2, HNRNPCL4, HPN, HRH2, HSDL2, IFIH1, IKZF2, IL17RA, IL7, INIP, INTS10, INTS9, IRF2, IRX3, ITGA6, JPT2, KANK1, KCNJ15,
KCNJ16, KCNK3, KCNK5, KCTD9, KDM4C, KHDRBS3, KIAA0825, KIF12, KIFC3, KLF15, KLHL28, KLHL32, KREMEN1, L2HGDH, L3HYPDH, LONRF1, LRBA, LRP2, MAML1, MAP4K5, MAPK1IP1L, MAPK9, MAST4, MCF2L, MEGF9,
METTL3, MFAP3L, MLLT3, MLYCD, MME, MNS1, MTIF3, MTUS1, MYH10, MYO5B, MYOCOS, MYOM3, N4BP2L1, N4BP2L2, NAA30, NDFIP2, NEDD4L, NET1, NF2, NFIB, NGDN, NIT2, NMRK1, NPR3, NRP1,
NUMB, NUP93, NXNL2, PABPN1, PACSIN2, PALS1, PATJ, PAX8, PCGF5, PCK1, PCSK5, PDGFC, PDK4, PDZK1, PDZK1IP1, PDZK1P1, PECR, PEX26, PHYHIPL, PISD, PKP4, PLA2G12A, PLEKHA2, PLEKHG3, PLIN2,
PLS1, PNISR, POLR1D, PPARA, PPARGC1B, PPIL2, PPP1R13B, PPP1R3E, PPP2R2A, PPP2R5C, PPP6C, PRELID2, PROS1, PRR14L, PRUNE2, PSMA3, PTAR1, PTGER3, PUM3, QDPR, RAB14, RAB20, RAB2B, RAPGEF2, RASEF,
RASSF6, RBX1, RCOR1, RERE, RETREG1, RHOBTB1, RIDA, RIGI, RIT1, RMND5B, RNASEL, RNF13, RNF144B, RNF145, RNF152, RNF170, RNF38, RORC, RPGRIP1L, RPS29, RPS6KA5, RTKN, SAMD4A, SARAF, SCAI,
SEMA6A, SERPINF2, SETD3, SFXN1, SGSM1, SH3BGRL2, SH3RF1, SH3YL1, SIL1, SLC16A9, SLC1A1, SLC25A12, SLC28A1, SLC40A1, SLC4A4, SLC6A3, SLCO4C1, SLU7, SLX4IP, SMARCB1, SMYD4, SNAPC3, SNX24, SOS1, SPCS3,
SPIN1, SPINT2, SPNS2, SPTLC1, SSPN, SSX2IP, STRBP, STX7, STYX, SULT1C2, SUN2, SUPT16H, SYDE2, TBC1D23, TBL1XR1, TC2N, TDRD7, TEF, TGFBR3, THNSL2, TINAG, TMCO4, TMEM135, TMEM140, TMEM192,
TMEM245, TMEM38B, TNIP1, TOMM70, TPP2, TRAF2, TRIM9, TRIOBP, TRMT9B, TTC38, TTC39B, TUT7, TXN, TXNDC16, UBE2E3, UFSP2, UNC13B, USP33, VAC14, VIPAS39, VPS35L, VXN, WDR89, WWC1, XPA,
YPEL2, YY1, ZBED4, ZBTB5, ZFYVE1, ZFYVE28, ZNF697, ZNF839, ZNF880, ZNRF3

Study: PMC10042888
